Organism: Homo sapiens
Source: MSigDB 2026.2.Hs, GO biological process

Members (243):
WDFY2, MT3, CDKN1A, SRCIN1, ERBB2, EREG, OSM, PRKAR2B, PIN1, LILRA5, STK4, VEGFA, FLT4, TNFSF15, THBS1, CACUL1, PIK3R6, RACK1, DDR2, UBE2K, RAC1, ADCYAP1, LTB, MRNIP, ZFP91,
LYN, NRG1, RIPK3, HMGA2, SPRY2, MAPK1, ARAF, ANG, SYAP1, ITLN1, FGF1, IFNG, TRIM6, MMD, ZNF16, PSMD10, PIK3R5, PRKAR1B, RHOA, GLMN, ACVR2A, IL34, ERCC6, IL4R, EZH2,
PPIA, LACRT, PIK3CG, WEE2, NRP1, KDR, RASSF2, STK11, LMO4, CHRNA7, PARP14, STOX1, ABI1, JTB, ERBB4, PDGFRB, BRAT1, IL12A, DSTYK, FGF19, DDRGK1, MTOR, CARD10, TAB2, ADCY8,
GRB10, BANK1, TNFSF18, TRAF2, PIBF1, IL20, STRADB, IL6, EGFR, NEDD9, MAP3K7, PIK3CA, JAK2, RAP1A, BMP4, SASH1, IL15, IL13, CSPG4, GPER1, MMP9, PRLR, CHP2, MAP2K1, PROM2,
FAM20A, NEK10, THPO, TBX1, LEP, TAOK3, FGFR3, PRKAR2A, RAPGEF2, LTA, LIMCH1, FGF7, MST1R, PLAUR, FBH1, COPS8, AREG, MAP3K4, ARL2BP, DIPK2A, AGAP2, HES1, AKTIP, IL21, TENM1,
CLIP3, MIF, MAP2K3, RSPO1, IL13RA1, TOM1L1, SDCBP, PRKAR1A, PTPRC, IL11, PTK2B, EGF, CNTF, S100A12, IL10, IRGM, FLT1, WNT5A, ZNF268, NIBAN1, PDCD10, RALBP1, IL10RA, ANGPT4, IL31RA,
CASS4, FGF18, SNX9, SRC, FAXDC2, IL2RG, FGF2, CD80, ANGPT1, CREBL2, EEF1A2, ECT2, DYNAP, ETAA1, KIT, LAT, ALS2, FLT3, CIMAP3, DSCAM, CALCA, IGF1, CIB1, TNFRSF1A, DHX34,
MYDGF, IP6K2, FZD7, IL18, MTMR9, GAS6, TNFRSF18, PILRB, PELI2, WNK3, KIF14, TLR3, RIPK1, UNC119, IL10RB, FGF10, TPX2, PARP9, TRAF4, RAF1, CSF1R, TNFRSF10B, PDGFB, CCDC88A, ODAM,
CRIPTO, AKT1, LTBR, MAP2K2, LCP2, MMD2, CARD14, SEMA4D, MAD2L2, FGFR1, KCTD20, BRAF, ZNF622, BMP2, RARRES2, NPTN, TPD52L1, CNOT9, ARRB1, IFNL1, ATG14, LIF, ADORA1, IL4, TIGAR,
TLR6, DOK7, ITGB1BP1, TNFRSF10A, SIRT1, MUSK, SESN2, TNFRSF1B, C3, CTF1, CCNY, ELANE, RASGRP1, TNK2, HDAC3, VEGFB, STRADA, XBP1

Gene list: GOBP_POSITIVE_REGULATION_OF_PHOSPHATE_METABOLIC_PROCESS
positive regulation of phosphate metabolic process
Exact source: GO:0045937
